protein localization to chromosome, telomeric region
Drosophila melanogaster, Gene Ontology annotations

Any process in which a protein is transported to, or maintained at, the telomeric region of a chromosome.

Identifier: GO:0070198
Synonyms: protein localisation to chromosome, telomeric region; protein localization to telomere
Parent terms: is a protein localization to chromosome
Aspect: biological process
Evidence codes: IBA biological aspect of ancestor

Genes annotated directly (1):
- Tnks (tankyrase): involved in, IBA
